microRNA set: HDAC9
Species: Homo sapiens
Database: miEAA, TransmiR Transcription factors precursor

microRNAs (1):
hsa-mir-376a-1
